Transcription factor: TP73 (tumor protein p73)
Species: Homo sapiens
Database: ChEA3, ARCHS4 co-expression library
Content: the 300 genes whose expression follows the factor's most closely across public RNA-seq samples

Co-expressed genes (300):
NEURL1B, PKD1P1, WDR38, FOXJ1, LRRC46, CCDC78, GAS2L2, CFAP73, SPEF1, PRSS12, CD164L2, CCDC17, DCDC2B, RSPH1, DNAI2, CCDC33, TMEM190, TEKT1, CLXN, LDLRAD1, MS4A8, TPPP3, CFAP45, CDHR3, ZMYND10,
SNTN, CFAP157, UBXN10, LRRC71, FOXM1, LMAN1L, TSPAN1, LRRC10B, SPAG6, PLEKHS1, CAPS, CIBAR2, FAM216B, STOML3, SPATA18, CAPSL, CACNG6, CFAP65, JAG2, MAZ, DNAI1, LRRC23, ANKRD66, ODAD1, PRRC2B,
E2F1, CELSR1, SAXO2, MAPK15, H2AX, CROCC2, CDH24, PRRC2A, CIMAP3, SCGB1A1, SLC44A4, DRC1, CFAP100, ARHGAP39, CFAP126, ROPN1L, CYP4B1, CROCC, ALDH3B1, PTPRF, CYP2F1, LMNB2, BPIFB1, CCDC190, TUBA4B,
NWD1, DTHD1, CLIC6, HCFC1, LOC102723475, EYA2, NHLRC4, SCRIB, CNGA4, APOBEC4, XRCC3, RECQL4, SCGB3A1, MORN5, RSPH4A, WFDC2, MTA1, VWA3B, ABCD1P5, CFAP57, INCENP, POLE, CBX3P9, MAP3K19, GOLGA2P7,
DNAAF1, RRM2P2, TUBB4B, IQGAP3, CFAP43, DNAAF3, DRC3, CFAP70, CIMIP2B, CD70, TEKT4, LIG1, PRR29, CDKN2C, CCDC187, HNRNPUL1, NECTIN1, PRKACG, TRAF4, ZMIZ2, CARM1, CFAP46, PLEKHG7, ADH7, ALDH3A1,
NSD2, DDX11, TRIM28, WNT9A, MCM5, MSMB, KDM5C, FCER2, VWA3A, MUC5AC, HDGF, FGF6, CFAP77, UPF1, KREMEN2, CCDC88C, GSTA2, PKMYT1, GPRIN1, SMG5, TNFRSF8, PLXNB2, DNAH3, CFAP52, CCDC146,
ZNF512B, CAD, KIFC1, TCF20, NGFR, SDK1, UBTF, FOXO6, ILF3, CDS1, EIF4G1, RAI1, ZNF704, FHAD1, U2AF2, KMT2D, IGSF3, DNAH2, MTCL2, CD40, NHSL3, CLSTN2, DNAH10, CRACDL, TMEM231,
B4GALNT3, WNK1, NCAPD2, FTH1P23, SMC1A, FAM81B, SEZ6, IRF6, PIDD1, HNRNPL, CDC42BPG, TCF3, TRRAP, SRCAP, TMEM201, PAX9, FTH1P10, ARID1A, CFAP184, TCF19, DZIP1L, ZBTB32, VAV2, ELK1, CIC,
DYNC2I2, TRAF7, HUWE1, STRN4, ARMC3, REPIN1, ARHGEF2, IFT140, ALOX15, CLUH, ANAPC2, CFAP91, SZRD1, JPT2, CFAP263, TFDP1, FOXK2, SYMPK, PTPRU, MYBL2, ANKRD33B, OR10J3, POLD1, THOP1, KMT2B,
CELSR3, ATAD3A, CEP131, CSNK1E, MANEAL, SMARCA4, SPAG8, CHERP, CARMIL3, TONSL, CNOT3, DNAH9, PRPF8, ESPL1, CFAP144, ATP2C2, PRR12, TNPO2, TNFSF9, ODAD2, NCOR2, LRRC45, NPIPA1, ZBBX, CHD4,
HR, MUC4, SPAG17, ODAD3, ATN1, FANCA, CHST9, TRIM29, SRRT, WNT3A, PCNX3, RCC2, TYK2, KIF18B, DLEC1, MKNK2, POU2AF1, PIK3R2, MAST2, PRDX5, BAIAP2L1, GCN1, ERICH3, RAVER1, KATNIP,
DOT1L, NACC1, TJP3, TRIO, CCAR2, PAQR4, GPR15, WDR90, SMARCB1, ATXN2L, RIBC1, ZNF664, ATP5MC1P3, DYNLRB2, SSRP1, PHB2, SEMA7A, GTF3C1, RAPGEF1, TNFRSF17, PRPF19, MEN1, IGSF9, ODAD4, CFAP99
